Organism: Homo sapiens
Source: miEAA, miRTarBase mature

microRNAs (1):
- hsa-miR-505-3p

microRNA set: GPLD1
